# familial adenomatous polyposis 2

Organism: Xenopus tropicalis
Source: Alliance of Genome Resources disease annotations
Evidence codes: IEA electronic annotation

A familial adenomatous polyposis that has material basis in homozygous or compound heterozygous mutation in the MUTYH gene on chromosome 1p34.

Associated genes (1):
- mutyh (mutY DNA glycosylase): implicated via orthology, IEA based on MUTYH (Hsa)

Identifier: DOID:0080410
Synonyms: Colorectal Adenomatous Polyposis, Autosomal Recessive; FAP2; multiple colorectal adenomas, autosomal recessive; mutyh-associated polyposis; MUTYH-related attenuated familial adenomatous polyposis; MUTYH-related attenuated familial polyposis coli
Parent terms: is a familial adenomatous polyposis; is a autosomal recessive disease
